GO term: negative regulation of interleukin-33 production
Species: Rattus norvegicus
Database: Gene Ontology annotations
Description: Any process that stops, prevents or reduces the frequency, rate or extent of interleukin-33 production.
Identifier: GO:0150128
Parent terms: is a negative regulation of cytokine production; is a regulation of interleukin-33 production
Regulates: negatively regulates interleukin-33 production
Aspect: biological process
Evidence codes: ISO sequence orthology

Genes annotated directly (2):
- Mir200b (microRNA 200b): acts upstream of, ISO | involved in, ISO
- Mir200c (microRNA 200c): acts upstream of, ISO | involved in, ISO
